Organism: Mus musculus
Source: Mouse Genome Informatics, Mammalian Phenotype annotations of single-gene genotypes

Genes whose perturbation gives this phenotype (2):
- Ap5z1 (adaptor-related protein complex 5, zeta 1 subunit): Ap5z1<tm1(KOMP)Wtsi>/Ap5z1<tm1(KOMP)Wtsi> PMID:30930081
- Vps13b (vacuolar protein sorting 13B): Vps13b<tm1.2Ics>/Vps13b<tm1.2Ics> PMID:31218450

Further genes annotated to more specific terms (2):
Gorasp1, Yif1b

Phenotype: abnormal Golgi stack morphology
any structural anomaly of the set of thin, flattened membrane-bounded compartments, called cisternae, which form the central portion of the Golgi complex; the stack usually comprises cis, medial, and trans cisternae; the cis- and trans-Golgi networks are not considered part of the stack
Identifier: MP:0030952
Synonyms: abnormal Golgi cisternae
Parent terms: is a abnormal Golgi apparatus morphology
Child terms with annotated genes: abnormal Golgi cisterna morphology (2)
